# NOMO1

Organism: Homo sapiens
Source: Harmonizome dataset CCLE Cell Line Gene CNV Profiles
Set type: cell line
Association: gene-cell line associations by copy number variation of gene across cell lines
Measurement: copy number variation by microarray

High copy number (224):
CACNA2D1, STAG3L2, PMS2P5, GTF2IRD2, NCF1, LIMK1, VPS37D, METTL27, CLDN4, CLDN3, BICDL3P, ABHD11, STX1A, MIR4284, DNAJC30, ELN, TMEM270, BUD23, LAT2, EIF4H, MIR590, RFC2, CLIP2, MIR4651, RHBDD2,
SNORA14A, TMEM120A, POR, GTF2IRD1, MDH2, GTF2I, STYXL1, SPDYE7P, TBL2, BCL7B, MLXIPL, FKBP6, FZD9, BAZ1B, TRIM50, MIR3914-2, MIR3914-1, NSUN5P2, STAG3L3, NCF1B, GTF2IRD2P1, NSUN5, POM121, FGL2, GSAP,
CCDC146, SPDYE5, POM121C, SBDSP1, GALNT17, TMEM60, PHTF2, APTR, RSBN1L, PTPN12, HGF, RPL13AP17, DTX2, FDPSP2, SRRM3, HSPB1, YWHAG, SSC4D, ZP3, CCL26, CCL24, CASTOR2, STAG3L1, TRIM74, TRIM73,
NCF1C, GTF2IRD2B, RCC1L, NSUN5P1, POMZP3, PMS2P3, DTX2P1-UPK3BP1-PMS2P11, CHCHD6, GNAT3, RNY4, SEMA3C, MAGI2-AS3, NOTCH1, TYW1B, LOC100133091, PMS2P9, GNAI1, CALN1, SEMA3E, SEMA3D, CD36, MAGI2-AS2, SEMA3A, PCLO, LOC440704,
TEX47, UNC5D, GRM3, ELAPOR2, TP53TG1, TMEM243, CROT, DMTF1, ABCB4, SLC25A40, RUNDC3B, DBF4, CLDN12, STEAP4, SRI, LOC541473, HIP1, ABCB1, GTPBP10, MIR5692A1, DPY19L2P4, STEAP1, CFAP69, STEAP2, DLX5,
DLX6-AS1, DLX6, SEM1, SAMD9, TFPI2, GNG11, GNGT1, HEPACAM2, BET1, FZD1, CDK14, SAMD9L, SDHAF3, PEG10, MTERF1, AKAP9, LRRD1, CYP51A1, GATAD1, ANKIB1, RBM48, KRIT1, MGC16142, PEX1, VPS50,
MIR4652, MIR653, MIR489, CALCR, COL1A2, LOC100506136, CASD1, SGCE, ZNF804B, ADAM22, FAM133B, PON1, PDK4, PON2, PON3, ASB4, CDK6, EYS, NOMO2, DYNC1I1, MIR591, LOC100506990, ABCC6P1, SLC25A13, PPP1R9A,
PKD1P1, TEAD4, AUTS2, ENTPD4, R3HCC1, TNFRSF10A-DT, NKX3-1, EGR3, BIN3-IT1, PDLIM2, SORBS3, C8orf58, BIN3, CCAR2, NKX2-6, TNFRSF10A, MAGI2, TNFRSF10B, LOXL2, LOC100507156, CHMP7, PEBP4, SFTPC, LGI3, REEP4,
NEFL, STC1, BMP1, NEFM, NOMO3, RHOBTB2, TNFRSF10D, LOC286059, TNFRSF10C, LOC254896, PIWIL2, LOC286114, GFRA2, DOK2, ADAM7, ADAMDEC1, PHYHIP, MIR320A, POLR3D, NUDT18, HR, SLC39A14, XPO7, NPM2

Low copy number (599):
WDR33, DPP6, LBP, MIR4467, ALKBH4, MIR5090, POLR2J, LRWD1, NPIPB5, SMG1P1, LINC00278, HS3ST4, GLIS3, IMMP2L, RNF38, MELK, MIR5707, MIR595, HNRNPK, QNG1, MIR7-1, SLC28A3, LINC01000, POLR2J3, UPK3BL1,
POLR2J2, LOC100128076, PRSS37, NDUFB2-AS1, NDUFB2, ADCK2, MKRN1, OR9A4, CLEC5A, MRPS33, RASA4, SPDYE2, SPDYE2B, MIR4540, MIR4475, KDM7A-DT, KDM7A, CLEC2L, KLRG2, FMC1, TMEM213, ZC3HAV1L, IFT56, LOC100129148, FMC1-LUC7L2,
LUC7L2, ZC3HAV1, TRIM24, ATF1, NOBOX, MIR4468, MIR490, AKR1D1, SVOPL, PODXL, SPATA31D5P, SPATA31D4, UBQLN1, IDNK, CNPY1, SHH, TUT7, ISCA1, INSIG1, PAXIP1-DT, HTR5A-AS1, GAS1, LOC100506834, LINC00689, EYA4,
RMI1, GKAP1, SPATA31D3, SPATA31D1, EN2, KIF27, ARMC10, ESYT2, TAS2R38, MOXD2P, PRSS58, SSBP1, DENND11, WEE2, WEE2-AS1, TAS2R5, TAS2R4, TAS2R3, DENND2A, SLC37A3, DLD, LAMB1, CBLL1, SLC26A4-AS1, DUS4L,
PRKAR2B, NAPEPLD, RPL19P12, HBP1, LOC285889, UBN2, LINC00244, RNF32, RNF32-DT, LINC01242, KIAA1549, GADD45G, LOC286238, MIR4289, S1PR3, ATP6V0A4, MIR4290, CKS2, MIR3153, THAP5, DNAJB9, PNPLA8, FLJ40288, AKR1B1, CYREN,
TMEM140, CALD1, BPGM, CCDC71L, MNX1-AS1, MNX1, AKR1B15, AKR1B10, PIK3CG, MTPN, LUZP6, LMBR1, LOC100130880, CREB3L2, MIR4473, REPIN1, ZNF775, LINC00996, RARRES2, LOC728743, GIMAP7, GIMAP8, ZBED10P, LRRC61, NAA35,
FAM180A, ARHGEF5, PAXIP1, PAXIP1-AS2, GIMAP4, GIMAP6, LINC01501, GIMAP1, GIMAP1-GIMAP5, GIMAP5, TMEM176B, TMEM176A, GIMAP2, KCNH2, ABCB8, ASIC3, LINC02872, LOC494127, TMUB1, HTR5A, STRA8, TLE1, GARIN1A, LOC100130705, ATP6V1F,
KCP, MIR96, MIR183, MIR182, RNA5SP244, UBE2H, SMKR1, IRF5, CCDC136, OPN1SW, CALU, NRF1, CDK20, MIR153-2, CTSLP8, LOC392364, SPATA31E1, SPATA31C2, LINC01004, LHFPL3-AS1, LHFPL3-AS2, KMT2E-AS1, DYNC2I1, CTSL, LINC02903,
KMT2E, LRRC17, PSMC2, SLC26A5, PMPCB, DNAJC2, LOC286370, EFCAB10, RINT1, ST7-AS1, ST7-OT3, ST7-OT4, CAPZA2, WNT2, ASZ1, NFIL3, LOC100129316, SPTLC1, LOC93432, AGK, IQSEC3, GRHPR, BCAP29, EBLN3P, KLHDC10,
CPA2, SSMEM1, TMEM209, MESTIT1, MEST, CEP41, CPA1, MIR335, KLF14, CPA5, TSGA13, COPG2, MIR29A, MIR29B1, ANKRD7, TSPAN33, SMO, LOC407835, TNPO3, TPI1P2, IMPDH1, PRRT4, RBM28, MGC27345, HILPDA,
SORCS3, ZNF786, ZNF425, ZNF398, KRABD3, ZNF467, SSPOP, ZNF783, ZNF212, ZNF746, ZNF777, DNAJB6, TMEM229A, HYAL4, HYAL6P, ASB15, LMOD2, SPAM1, NDUFA5, TAS2R16, ACTR3C, FEZF1-AS1, FEZF1, SECISBP2, SLC26A4,
GBX1, CRYGN, MIR3907, WDR86-AS1, WDR86, ASB10, RHEB, PRKAG2-AS1, MIR671, ABCF2, SMARCD3, CHPF2, EIF3IP1, WDR91, FABP5P3, LINC01003, AGBL3, GPR22, UBE3C, SLC35B4, PTN, RASEF, GOLM1, STMP1, OR2F2,
OR2F1, AOC1, FASTK, OR6B1, CTSL3P, ROR2, LEP, TNFRSF13B, MDFIC, AUH, CDHR3, ST7-AS2, STRIP2, LOC389765, RAB19, FBXL13, CFTR, OR2A5, SLC26A3, FLNC, MIR3910-1, MIR3910-2, ZYX, FAM131B, SOFU1,
TRPV5, OR6W1P, KEL, OR6V1, OR9A2, EPHB6, TAS2R40, TMEM139, GSTK1, CASP2, CLCN1, OR2A12, OR2A25, OR2A2, OR2A14, ATXN7L1, AHCYL2, MIR4476, CAV2, CAV1, CPA4, ZC3HC1, TAS2R41, TAS2R60, NOM1,
SRPK2, LOC154872, C7orf33, HIPK2, ZNF282, NXNL2, EPHA1, LOC155060, LRRC4, GCC1, FSCN3, ARF5, PAX4, SND1-IT1, WASL, IQUB, PDIA4, RNF148, RNF133, TES, SLC13A1, GALNT11, XRCC2, NUB1, MIR129-1,
MIR593, COG5, ZNF800, MIR592, WNT16, SLC13A4, SYPL1, DIRAS2, LOC440173, LOC349160, ORC5, GPR85, SMIM30, TMEM168, LSMEM1, MIR3666, SPTLC3, HLA-A, ING3, CPED1, METTL2B, CTTNBP2, LAMB4, UGT2B15, DGKI,
TRPV6, TRMT10B, EXOSC3, TSPAN12, FREM1, TOMM5, ZBTB5, ATG9B, NCAPG2, IFRD1, ZNF767P, UNQ6494, KLK2, SHC3, ACTR3B, AGAP3, PTPRZ1, CHRM2, TPK1, CDK5, SLC4A2, TLE4, POT1, PCDH15, DPY19L2P2,
MIR548F4, CNOT4, SLC22A23, FBXO10, PARP12, FAM95C, BRAF, GPR37, SEMA4D, SPIN1, CTAGE6, LINC-PINT, AASS, MIR548AU, VPS13A-AS1, CEP78, FOXB2, RPSAP9, RFK, PCA3, SND1, C9orf153, NTRK2, PPP1R3A, NAMPT,
LOC100506585, CUL1, GALNTL5, C9orf72, IFNK, CADPS2, MIR4474, POLR1E, TBXAS1, IGFBPL1, ALDH1B1, LRGUK, MIR876, KMT2A, FAM27C, PSAT1, C9orf40, CARNMT1, LRRC19, IFNA4, FOXP2, PTGER4P2-CDK2AP2P2, ATP6V0E2, FAM27B, KMT2C,
AGTPBP1, TAS2R39, PIP, GARIN1B, MIR873, RBM33, ZNF277, SAMTOR, MIR491, FAM201A, VPS13A, ZCCHC7, TRPM6, ZNF862, ATP6V0E2-AS1, NUP205, CHCHD3, AQP7P1, MOB3B, EQTN, TFEC, MKLN1, ST7, PTAR1, ZFAND5,
FLJ20518, ALDH1A1, CFAP95-DT, MAMDC2-AS1, SLC25A51, HACD4, FRMPD1, SMC5-DT, ANKRD18A, DCAF10, NMRK1, RORB, PLAA, IFT74, IFNA21, GDA, KCND2, CAAP1, CCND2, GNAQ, MIR204, MIR31HG, IFNB1, SMC5, KLF9,
EZH2, IFNW1, C9orf57, VIPR2, PGM5-AS1, LSM8, DSCAML1, CEMIP2, ERG, PABIR1, PRKACG, TMEM252, FAM3C, CFAP95, ANXA1, ABHD17B, FRMD3, ENTREP1, BANCR, C9orf85, OSTF1, GNA14, PRUNE2, PGM5, TUSC1,
FOXD4L5, LINGO2, PRKAG2, LOC642236, CTAGE15, ANKRD20A1, MET, LHFPL3, ARHGEF35, FAM74A3, SPATA31A3, ZNF658, NOS3, SFRP1, EPHA1-AS1, EXOC4, RELN, NRCAM, FAM185A, TJP2, LOC100506422, TCAF1, TCAF2, LOC154761, LRRN3,
GCNT1, IFNA7, IFNA10, USP32P1, FXN, WDR7, LOC100132352, TSNARE1, CNTNAP3, TRPM3, SHB, TEK, FAM74A1, NPIPB3, LOC100190986, FCGR1CP, MTRNR2L6, DAPK1, MLLT3, TMC1, SLC7A5P2, ZNG1E, FOXD4L3, JAK2
